Relations of Homo sapiens RNA5SP74 in curated interaction databases, through Pathway Commons

RNA5SP74 interacts with TRIM25 (BioGRID) [PMID 29117863].